Organism: Canis lupus familiaris
Source: Gene Ontology annotations
Aspect: biological process
Evidence codes: IEA electronic annotation

Genes annotated directly (2):
- BMP4 (bone morphogenetic protein 4): involved in, IEA
- GATA3 (GATA binding protein 3): involved in, IEA

GO term: nephric duct formation
The developmental process pertaining to the initial formation of a nephric duct. A nephric duct is a tube that drains a primitive kidney.
Identifier: GO:0072179
Parent terms: is a epithelial tube formation; part of nephric duct morphogenesis
